# epipharynx

Organism: Drosophila melanogaster
Source: Alliance of Genome Resources curated wild-type expression
Further genes annotated only to more specific terms: 324

Roof of the pharynx.

Genes expressed here (1):
- hh (hedgehog): (embryonic stage 10, RNA in situ) PMID:15385159; (embryonic stage 11, RNA in situ) PMID:15385159

Identifier: FBbt:00005750
Parent terms: is a multi-tissue structure; part of foregut
Child terms with annotated genes: embryonic/larval epipharynx (1); embryonic epipharynx (323)
